# laminin-421 trimer

Organism: Homo sapiens
Source: Gene Ontology annotations
Aspect: cellular component
Evidence codes: IEA electronic annotation; TAS traceable author statement

A laminin complex composed of alpha4, beta2 and gamma1 polypeptide chains.

Genes annotated directly (3):
- LAMA4 (laminin subunit alpha 4): part of, TAS PMID:21421915; IEA
- LAMC1 (laminin subunit gamma 1): part of, TAS PMID:21421915; IEA
- LAMB2 (laminin subunit beta 2): part of, TAS PMID:21421915; IEA

Identifier: GO:0043258
Synonyms: laminin-421 complex; laminin-9 complex
Parent terms: is a laminin trimer
